# gga-miR-12260-3p

Organism: Gallus gallus
Source: miRDB v6.0
Method: targets predicted by MirTarget, scored from 50 to 100; a score above 80 is most likely real

Predicted targets, score 80 to 90 (56):
- ALDH1A2 (aldehyde dehydrogenase 1 family member A2)
- AMOTL2 (angiomotin like 2)
- ARHGEF26 (Rho guanine nucleotide exchange factor 26)
- ATP2B1 (ATPase plasma membrane Ca2+ transporting 1)
- ATP5C1 (ATP synthase, H+ transporting, mitochondrial F1 complex, gamma polypeptide 1)
- CDK12 (cyclin dependent kinase 12)
- CSMD2 (CUB and Sushi multiple domains 2)
- CTNNAL1 (catenin alpha like 1)
- DDI2 (DNA damage inducible 1 homolog 2)
- DHX29 (DExH-box helicase 29)
- DLGAP5 (DLG associated protein)
- ELAVL4 (ELAV like RNA binding protein 4)
- ERBB4 (erb-b2 receptor tyrosine kinase 4)
- FBXO8 (F-box protein 8)
- FIGN (fidgetin, microtubule severing factor)
- GPAT4 (glycerol-3-phosphate acyltransferase 4)
- GPC5 (glypican 5)
- H3C38 (H3 clustered histone 38)
- HOXD13 (homeobox D13)
- KIAA1328 (KIAA1328)
- KIF13B (kinesin family member 13B)
- KLHL31 (kelch like family member 31)
- KSR1 (kinase suppressor of ras 1)
- LAMTOR1 (late endosomal/lysosomal adaptor, MAPK and MTOR activator 1)
- LOC769646 (uncharacterized LOC769646)
- LYPD6 (LY6/PLAUR domain containing 6)
- NIPSNAP2 (nipsnap homolog 2)
- NTRK2 (neurotrophic receptor tyrosine kinase 2)
- OPN3 (opsin 3)
- PCOLCE2 (procollagen C-endopeptidase enhancer 2)
- PDZRN3 (PDZ domain containing ring finger 3)
- PPM1L (protein phosphatase, Mg2+/Mn2+ dependent 1L)
- PRDM10 (PR domain 10)
- PUS1 (pseudouridylate synthase 1)
- RBPJL (recombination signal binding protein for immunoglobulin kappa J region like)
- SEPTIN2 (septin 2)
- SERPINB5 (serpin family B member 5)
- SETD5 (SET domain containing 5)
- SLC12A8 (solute carrier family 12 member 8)
- SLC1A2 (solute carrier family 1 member 2)
- SLC6A12 (solute carrier family 6 member 12)
- SPAG6 (sperm associated antigen 6)
- SRP14 (signal recognition particle 14)
- STK4 (serine/threonine kinase 4)
- TBL1XR1 (transducin beta like 1X receptor 1)
- TBP (TATA-box binding protein)
- TCEB1 (transcription elongation factor B subunit 1)
- TEAD1 (TEA domain transcription factor 1)
- TEX264 (testis expressed 264)
- TM2D1 (TM2 domain containing 1)
- TMEM41B (transmembrane protein 41B)
- TNRC6C (trinucleotide repeat containing 6C)
- TTYH3 (tweety family member 3)
- VPS26A (VPS26, retromer complex component A)
- WDTC1 (WD and tetratricopeptide repeats 1)
- ZCCHC8 (zinc finger CCHC-type containing 8)

Predicted targets, score 90 to 100 (20):
SCD, STX1A, ZNRF3, KPNA6, ATP10D, GATB, NPAS2, MAD2L1BP, FAM84B, TPD52L1, MBP, DPP6, PGR, LRRC66, TMEM200B, SOGA1, CBLB, XKR6, KRT75L2, NUFIP2

Transcript models since retired from RefSeq, score 80 or more (42):
XM_003642586, XM_004937722, XM_004937723, XM_004937725, XM_004937731, XM_004942952, XM_004947975, XM_015272947, XM_015275474, XM_015277054, XM_015277386, XM_015277684, XM_015280251, XM_015280252, XM_015280497, XM_015281665, XM_015283940, XM_015283943, XM_015283944, XM_015284047, XM_015284195, XM_015286905, XM_015288658, XM_015288794, XM_015288799,
XM_015288805, XM_015288813, XM_015289832, XM_015289870, XM_015289871, XM_015289969, XM_015290948, XM_015290950, XM_015290952, XM_015296363, XM_015296737, XM_015297292, XM_015298113, XM_015298114, XM_015298115, XM_015298118, XM_419232
